Relations of Homo sapiens CLU in curated interaction databases, through Pathway Commons

CLU interacts with ACTN1 (BioGRID) [PMID 17974975]; ADCYAP1 (IntAct) [PMID 25451228]; ADCYAP1R1 (BioGRID) [PMID 25451228]; ADH5 (IntAct) [PMID 31413325]; AGPAT1 (HPRD) [PMID 15174051]; AHCY (IntAct) [PMID 28877994]; ANPEP (BioGRID) [PMID 34709727]; APOA1 (IntAct/BioGRID/HPRD) [PMID 15174051]; APOC1 (HPRD) [PMID 15174051]; APOC3 (HPRD) [PMID 15174051]; APP (IntAct/BioGRID/HPRD) [PMID 7802646, 8328966, 8752142, 9228033, 22528093, 23805218 and 3 more]; ARAF (BioGRID) [PMID 33961781]; ARFGEF2 (IntAct) [PMID 31413325]; ARGLU1 (IntAct) [PMID 31413325]; ARHGAP36 (IntAct/BioGRID) [PMID 28514442, 33961781]; ARHGEF4 (IntAct) [PMID 31413325]; ARMC6 (IntAct/BioGRID) [PMID 26496610]; ASB3 (IntAct) [PMID 31413325]; ATF2 (BIND) [PMID 15546613]; ATG3 (BioGRID) [PMID 25503391]; ATP2B2 (IntAct/BioGRID) [PMID 28514442, 33961781]; ATP7A (BioGRID) [PMID 21242307]; ATP7B (BioGRID) [PMID 21242307, 22130675]; B2M (IntAct) [PMID 28169297]; BAG6 (BioGRID) [PMID 21988832].
CLU interacts with BAX (BIND/BioGRID) [PMID 16113678, 19118032, 19177010, 21567405, 23538443]; BCL2L1 (IntAct/BioGRID) [PMID 21527247, 21567405]; BEX3 (IntAct) [PMID 31413325]; BICRAL (IntAct) [PMID 31413325]; BIN1 (BioGRID) [PMID 25051234]; BMP4 (BioGRID) [PMID 27684187, 33961781]; BRD3 (IntAct) [PMID 31413325]; BTG3 (IntAct) [PMID 35914814]; BTRC (BioGRID) [PMID 20068069]; C1QA (HPRD) [PMID 15174051]; C1QC (HPRD) [PMID 15174051]; C7 (BioGRID/HPRD) [PMID 8345200]; C8B (BioGRID/HPRD) [PMID 8345200]; C9 (BioGRID/HPRD) [PMID 8345200]; CANX (IntAct/BioGRID) [PMID 26496610, 35271311]; CBY1 (BioGRID) [PMID 20096688]; CCAR1 (BioGRID) [PMID 35271311]; CCDC6 (BioGRID) [PMID 32062451, 35384245]; CCND3 (BioGRID) [PMID 26186194]; CD209 (BioGRID) [PMID 22013110]; CD40LG (BIND) [PMID 16113678]; CDK19 (IntAct/BioGRID) [PMID 23602568]; CEACAM8 (BioGRID) [PMID 33961781]; CELSR1 (IntAct/BioGRID) [PMID 28514442, 33961781]; CEP63 (IntAct) [PMID 31413325].
CLU interacts with CEP85L (IntAct) [PMID 31413325]; CHMP4C (BioGRID) [PMID 31586073]; CHUK (BIND/BioGRID) [PMID 15808510, 20028970]; CLUAP1 (BIND/BioGRID) [PMID 15480429]; CNMD (HPRD) [PMID 15174051]; COMMD1 (BioGRID) [PMID 20068069, 22130675]; COPS7A (IntAct) [PMID 31413325]; COQ8A (IntAct/BioGRID) [PMID 32707033]; CP (BioGRID/HPRD) [PMID 15174051, 24981860]; CSTL1 (BioGRID) [PMID 33961781]; CTNNB1 (BIND) [PMID 15592430]; CTSL (BioGRID/HPRD) [PMID 15174051, 34709727]; CTTN (IntAct) [PMID 28877994]; CUL1 (BioGRID) [PMID 20068069]; CYP2E1 (IntAct/BioGRID) [PMID 21988832]; CYP4F8 (BioGRID) [PMID 33961781]; DARS1 (IntAct) [PMID 31413325]; DCAF6 (IntAct) [PMID 31413325]; DDR1 (BioGRID) [PMID 36736316]; DDR2 (IntAct/BioGRID) [PMID 35384245, 36736316]; DDX31 (IntAct/BioGRID) [PMID 28514442, 33961781]; DHX57 (IntAct/BioGRID) [PMID 28514442, 33961781]; DISC1 (IntAct/BioGRID) [PMID 17043677, 31413325]; DLG4 (IntAct/BioGRID) [PMID 21653829]; DLST (IntAct) [PMID 31413325].
CLU interacts with DMAP1 (IntAct) [PMID 31413325]; DNAJC5 (BioGRID) [PMID 33957083]; DNAJC7 (IntAct) [PMID 31413325]; DNTT (HPRD) [PMID 15174051]; DOCK6 (IntAct/BioGRID) [PMID 26496610]; DPP4 (BioGRID) [PMID 34709727]; DPPA4 (BioGRID) [PMID 26186194]; DSCAM (IntAct) [PMID 35914814]; DSCR9 (IntAct) [PMID 35914814]; DYRK1A (IntAct) [PMID 35914814]; E2F1 (BIND) [PMID 11799067, 15706352]; E2F2 (BIND) [PMID 15706352]; E2F3 (BIND) [PMID 15706352]; E2F4 (BIND) [PMID 11799067, 15525513, 15706352, 15782160]; EDEM2 (IntAct/BioGRID) [PMID 28514442, 33961781]; EGFR (BioGRID) [PMID 24797263]; EIF3F (BioGRID) [PMID 26988917]; ELN (BioGRID) [PMID 17872975]; EP300 (BioGRID) [PMID 33742100]; EPPIN (BioGRID) [PMID 17567961]; EPPIN-WFDC6 (BioGRID) [PMID 17567961]; ERBB2 (BIND) [PMID 15380516]; ESR1 (BIND) [PMID 15808510]; ESR2 (BioGRID) [PMID 29509190]; ETS2 (IntAct) [PMID 35914814].
CLU interacts with EXTL2 (IntAct/BioGRID) [PMID 28514442, 33961781]; FAM20C (BioGRID) [PMID 32149426]; FAM83C (HPRD) [PMID 15174051]; FANCD2 (BioGRID) [PMID 31180492]; FAT4 (IntAct/BioGRID) [PMID 28514442, 33961781]; FBXO27 (IntAct/BioGRID) [PMID 28514442, 33961781]; FBXO6 (IntAct/BioGRID) [PMID 22268729, 30833792, 32409323]; FCGRT (BioGRID) [PMID 33961781]; FGA (HPRD) [PMID 15174051]; FGB (BioGRID) [PMID 24981860]; FGFR1 (IntAct/BioGRID) [PMID 35384245]; FMNL2 (IntAct) [PMID 31413325]; FMR1 (IntAct) [PMID 31413325]; FN1 (HPRD) [PMID 15174051]; FOS (IntAct/BioGRID) [PMID 20195357]; FTH1 (IntAct) [PMID 31413325]; FUBP1 (BIND) [PMID 15502847]; FURIN (BioGRID) [PMID 34709727]; FXR1 (IntAct/BioGRID) [PMID 26496610]; GARRE1 (IntAct/BioGRID) [PMID 28514442, 33961781]; GC (BioGRID) [PMID 24981860]; GINM1 (BioGRID) [PMID 26186194]; GJB5 (BioGRID) [PMID 33961781]; GLDN (IntAct) [PMID 31413325]; GNB2 (IntAct/BioGRID) [PMID 28514442].
CLU interacts with GNG8 (BioGRID) [PMID 33961781]; GOLGA4 (IntAct) [PMID 31413325]; GOLGA8A (BioGRID) [PMID 33961781]; GPAM (IntAct/BioGRID) [PMID 26496610]; GPC1 (BioGRID) [PMID 27576135]; GPR180 (BioGRID) [PMID 26186194]; GRB2 (IntAct/BioGRID) [PMID 18230642, 18624398]; H2AX (IntAct/BioGRID) [PMID 20000738]; H4C1 (BIND) [PMID 15765097]; H4C11 (BIND) [PMID 15765097]; H4C12 (BIND) [PMID 15765097]; H4C13 (BIND) [PMID 15765097]; H4C14 (BIND) [PMID 15765097]; H4C15 (BIND) [PMID 15765097]; H4C16 (BIND) [PMID 15765097]; H4C2 (BIND) [PMID 15765097]; H4C3 (BIND) [PMID 15765097]; H4C4 (BIND) [PMID 15765097]; H4C5 (BIND) [PMID 15765097]; H4C6 (BIND) [PMID 15765097]; H4C8 (BIND) [PMID 15765097]; H4C9 (BIND) [PMID 15765097]; HAX1 (BioGRID) [PMID 26186194, 33961781]; HBA1 (BioGRID) [PMID 22016805]; HBA2 (BioGRID) [PMID 22016805].
CLU interacts with HDAC1 (BIND) [PMID 15674334]; HDAC6 (HPRD) [PMID 15480429]; HLA-DPA1 (IntAct/BioGRID) [PMID 26186194, 28514442, 33961781]; HP (BioGRID) [PMID 24981860]; HPX (BioGRID) [PMID 24981860]; HSP90AA1 (IntAct/BioGRID) [PMID 31273033, 31413325]; HSP90AB1 (IntAct) [PMID 31413325]; HSP90B1 (IntAct/BioGRID) [PMID 22689054, 26496610]; HSPA13 (IntAct) [PMID 35914814]; HSPA1L (BioGRID) [PMID 22863883]; HSPA5 (BioGRID) [PMID 22689054, 23457489]; HSPB1 (BioGRID) [PMID 30669930]; HSPD1 (BioGRID) [PMID 22012253]; HUNK (IntAct) [PMID 35914814]; HYOU1 (BioGRID) [PMID 22689054]; IFI35 (BIND) [PMID 15380516]; IFNA5 (BioGRID) [PMID 26186194]; IGF1R (BioGRID) [PMID 27684187]; IGHA1 (IntAct) [PMID 15174051]; IGHG1 (IntAct) [PMID 15174051]; IGKC (HPRD) [PMID 15174051]; IL20RB (BioGRID) [PMID 26186194]; IL24 (BioGRID) [PMID 21732348]; INS (BioGRID) [PMID 32457219]; INTS10 (IntAct) [PMID 31413325].
CLU interacts with INTS5 (IntAct/BioGRID) [PMID 28514442]; ITGA8 (IntAct/BioGRID) [PMID 28514442, 33961781]; JUN (BIND) [PMID 15546613]; JUNB (BIND) [PMID 16098468]; KATNA1 (BioGRID) [PMID 17974975]; KDM1A (BioGRID) [PMID 26062444]; KEAP1 (IntAct/BioGRID) [PMID 21988832]; KIFBP (IntAct) [PMID 31413325]; KLF11 (IntAct/BioGRID) [PMID 21988832]; KLF5 (BioGRID) [PMID 33078455]; KNSTRN (BioGRID) [PMID 17974975]; KRT1 (HPRD) [PMID 15174051]; KRT16 (HPRD) [PMID 15174051]; KRT9 (HPRD) [PMID 15174051]; LCOR (IntAct) [PMID 35914814]; LEP (HPRD) [PMID 12824284]; LEPR (HPRD) [PMID 12824284]; LIG4 (BioGRID) [PMID 22990118]; LILRB4 (BioGRID) [PMID 33961781]; LMAN2L (IntAct/BioGRID) [PMID 28514442, 33961781]; LRP1 (BioGRID) [PMID 31273033]; LRP1B (BioGRID) [PMID 21420681]; LRP2 (BioGRID/HPRD) [PMID 7768901, 9228033, 17260971]; LRP8 (HPRD) [PMID 12824284]; LRRK2 (IntAct) [PMID 31046837].
CLU interacts with LTF (BioGRID) [PMID 17567961]; LYZ (BioGRID) [PMID 17407782]; MACF1 (HPRD) [PMID 15174051]; MAK (IntAct/BioGRID) [PMID 32707033]; MAN1A1 (IntAct/BioGRID) [PMID 28514442, 33961781]; MAN1A2 (IntAct/BioGRID) [PMID 28514442, 33961781]; MANEA (IntAct/BioGRID) [PMID 28514442, 33961781]; MAP1LC3A (BioGRID) [PMID 25503391]; MAPK9 (BioGRID) [PMID 21988832]; MAPT (BioGRID) [PMID 25051234]; MCM2 (BioGRID) [PMID 25963833]; MDC1 (BioGRID) [PMID 22990118]; MDM2 (IntAct/BioGRID) [PMID 20195357]; METTL14 (IntAct/BioGRID) [PMID 29507755]; METTL17 (BioGRID) [PMID 33961781]; MICB (BioGRID) [PMID 33961781]; MMP25 (BioGRID/HPRD) [PMID 12860995]; MMP3 (BioGRID) [PMID 26186194, 33961781]; MMP9 (BioGRID) [PMID 26716898]; MOCOS (HPRD) [PMID 15174051]; MORF4L1 (IntAct) [PMID 31413325]; MSRB1 (IntAct/BioGRID) [PMID 23805218]; MTMR9 (IntAct/BioGRID) [PMID 28514442]; MYC (BIND) [PMID 15856024]; MYCBP2 (IntAct) [PMID 31413325].
CLU interacts with MYCN (BioGRID) [PMID 26062444]; MYT1L (IntAct) [PMID 31413325]; NAPA (IntAct) [PMID 28877994]; NAPG (IntAct) [PMID 28877994]; NCOA3 (BIND) [PMID 15808510]; NFATC2 (BIND) [PMID 15897878]; NFKB1 (BioGRID) [PMID 20068069]; NFKBIA (BioGRID) [PMID 20068069]; NLGN2 (IntAct/BioGRID) [PMID 28514442, 33961781]; NLRP1 (HPRD) [PMID 15174051]; NR3C1 (IntAct) [PMID 20195357]; NR4A1 (IntAct) [PMID 20195357]; NSD2 (IntAct/BioGRID) [PMID 24981860]; NSD3 (IntAct) [PMID 31413325]; NTRK3 (IntAct/BioGRID) [PMID 35384245]; NUCB2 (BioGRID) [PMID 22863883]; NUDCD1 (IntAct) [PMID 29021621]; OCIAD1 (IntAct/BioGRID) [PMID 28514442]; ORC2 (BIND) [PMID 15910003]; ORM1 (BioGRID) [PMID 24981860]; PAX6 (IntAct) [PMID 31413325]; PAXIP1 (BioGRID) [PMID 21163940]; PCM1 (BioGRID) [PMID 32062451, 35384245]; PCYOX1 (IntAct/BioGRID) [PMID 28514442]; PCYOX1L (IntAct/BioGRID) [PMID 28514442].
CLU interacts with PDE4B (HPRD) [PMID 15174051]; PDGFRA (IntAct/BioGRID) [PMID 26496610]; PDGFRB (IntAct/BioGRID) [PMID 35384245]; PDIA3 (IntAct/BioGRID) [PMID 17170699, 26496610]; PEG10 (IntAct) [PMID 31413325]; PHGDH (IntAct) [PMID 28877994]; PHIP (BioGRID) [PMID 31753913]; PINK1 (IntAct) [PMID 31413325]; PIP4K2A (IntAct) [PMID 31413325]; PLEKHA7 (IntAct) [PMID 28877994]; PLK1 (BioGRID) [PMID 26186194]; PLXNA4 (BioGRID) [PMID 27378688]; POLR1C (IntAct/BioGRID) [PMID 21988832]; POLR2A (BIND) [PMID 15808510, 15899964]; POLR3G (HPRD) [PMID 15174051]; POMK (IntAct/BioGRID) [PMID 32707033]; PON1 (BioGRID/HPRD) [PMID 8292612]; PPARG (IntAct) [PMID 20195357]; PPP5C (IntAct) [PMID 31413325]; PRKAR1B (IntAct) [PMID 31413325]; PRKCD (BIND) [PMID 12805378]; PRKN (BioGRID) [PMID 32929329]; PRNP (BioGRID/HPRD) [PMID 15146195, 18786636]; PRR4 (BioGRID) [PMID 24981860]; PTGES3 (IntAct) [PMID 31413325].
CLU interacts with PTPN5 (HPRD) [PMID 15174051]; PTPRF (IntAct/BioGRID) [PMID 28514442, 33961781]; PTPRS (IntAct/BioGRID) [PMID 28514442, 33961781]; QDPR (HPRD) [PMID 15174051]; QTRT2 (IntAct) [PMID 31413325]; RABEPK (HPRD) [PMID 15174051]; RAD21 (BioGRID) [PMID 22145905]; RALGAPA1 (IntAct) [PMID 31413325]; RARA (BIND) [PMID 12805378]; RASSF7 (BioGRID) [PMID 26186194]; RBBP8 (IntAct/BioGRID) [PMID 21988832]; RBL2 (BIND) [PMID 15525513]; REST (BIND) [PMID 15035981]; RET (IntAct/BioGRID) [PMID 32062451, 35384245]; RINT1 (IntAct) [PMID 31413325]; RNASE13 (BioGRID) [PMID 26186194]; RNF220 (IntAct) [PMID 31413325]; RPE (IntAct/BioGRID) [PMID 26186194, 28514442, 33961781]; RPL23 (BioGRID) [PMID 21988832]; RPN1 (IntAct) [PMID 28877994]; RPRD1B (IntAct) [PMID 28877994]; RPSA (IntAct) [PMID 28877994]; RRBP1 (IntAct) [PMID 28877994]; RSPH1 (IntAct) [PMID 35914814]; RSPRY1 (IntAct) [PMID 28877994].
CLU interacts with RTN1 (IntAct) [PMID 25543119]; RYBP (IntAct) [PMID 34316702]; RYK (IntAct/BioGRID) [PMID 35384245]; SAFB (IntAct) [PMID 28877994]; SAFB2 (HPRD) [PMID 15174051]; SAV1 (IntAct) [PMID 22570112]; SCARB2 (IntAct/BioGRID) [PMID 30833792]; SDC4 (IntAct) [PMID 28877994]; SDF4 (BioGRID) [PMID 26186194]; SDK2 (IntAct/BioGRID) [PMID 28514442, 33961781]; SEC13 (IntAct) [PMID 28877994]; SEC23A (IntAct) [PMID 28877994]; SEC23B (IntAct) [PMID 28877994]; SEC24C (IntAct) [PMID 28877994]; SEH1L (IntAct) [PMID 28877994]; SEMA7A (IntAct) [PMID 28877994]; SEMG1 (BioGRID) [PMID 17567961]; SEPHS1 (IntAct) [PMID 28877994]; SEPTIN2 (IntAct) [PMID 28877994]; SEPTIN7 (IntAct) [PMID 28877994]; SERPINA1 (BioGRID) [PMID 24981860]; SERPINA3 (BioGRID) [PMID 24981860]; SERPINH1 (IntAct) [PMID 28877994]; SERTAD3 (HPRD) [PMID 15174051]; SET (IntAct) [PMID 28877994].
CLU interacts with SETD1A (IntAct) [PMID 28877994]; SETX (IntAct/BioGRID/HPRD) [PMID 15174051, 26496610]; SF1 (IntAct) [PMID 28877994]; SFPQ (IntAct) [PMID 28877994]; SGF29 (IntAct) [PMID 28877994]; SGTA (IntAct) [PMID 28877994]; SH3GL1 (IntAct) [PMID 28877994]; SH3KBP1 (IntAct) [PMID 28877994]; SHANK3 (IntAct/BioGRID) [PMID 21653829]; SHKBP1 (IntAct) [PMID 28877994]; SIPA1L3 (IntAct) [PMID 28877994]; SLBP (IntAct) [PMID 28877994]; SLC4A1 (BioGRID) [PMID 22016805]; SMARCA4 (BIND) [PMID 15035981]; SMARCC2 (BIND) [PMID 15035981]; SMN1 (IntAct) [PMID 28877994]; SMN2 (IntAct) [PMID 28877994]; SMTN (IntAct) [PMID 28877994]; SNCA (IntAct/BioGRID) [PMID 28887769, 31270237, 33003328]; SNRNP70 (IntAct) [PMID 28877994]; SNW1 (IntAct) [PMID 28877994]; SNX27 (BioGRID) [PMID 33961781]; SNX9 (IntAct) [PMID 28877994]; SOAT2 (BioGRID) [PMID 33980978]; SORBS1 (IntAct) [PMID 28877994].
CLU interacts with SORBS2 (IntAct) [PMID 28877994]; SOS2 (IntAct) [PMID 31413325]; SOX2 (BioGRID) [PMID 34732716]; SP1 (BIND) [PMID 15674334]; SPARCL1 (IntAct) [PMID 31413325]; SPEF2 (IntAct) [PMID 31413325]; SPG11 (IntAct); SPINT1 (IntAct) [PMID 28877994]; SPRED1 (IntAct) [PMID 31413325]; SPRED2 (IntAct) [PMID 31413325]; SPRTN (BioGRID) [PMID 33567341]; SPTAN1 (IntAct) [PMID 28877994]; SPTBN1 (IntAct) [PMID 28877994]; SQSTM1 (IntAct) [PMID 28877994]; SRC (IntAct) [PMID 28877994]; SRPK2 (BioGRID) [PMID 26167880]; SRRM2 (IntAct) [PMID 28877994]; SRRT (IntAct) [PMID 28877994]; SSR1 (IntAct) [PMID 28877994]; ST6GALNAC6 (BioGRID) [PMID 33961781]; STATH (BioGRID) [PMID 24981860]; STOML2 (IntAct) [PMID 28877994]; STON2 (IntAct) [PMID 28877994]; SUMF2 (BioGRID) [PMID 26186194]; SYVN1 (BioGRID) [PMID 17451556].
CLU interacts with TAF1 (BIND) [PMID 15899964]; TCF7L2 (BIND) [PMID 16007074]; TENM3 (IntAct/BioGRID) [PMID 28514442, 33961781]; TEX101 (IntAct/BioGRID) [PMID 30097533]; TF (BioGRID) [PMID 24981860]; TFAP2D (BioGRID) [PMID 33961781]; TGFBR1 (BIND/BioGRID/HPRD) [PMID 8555189]; TGFBR2 (BIND/BioGRID/HPRD) [PMID 8555189]; TGOLN2 (BioGRID) [PMID 35696571]; TMEM106B (BioGRID) [PMID 33545068]; TMPO (BioGRID) [PMID 28902428]; TNC (BioGRID) [PMID 21349332]; TNF (BioGRID) [PMID 26186194]; TNFSF13B (IntAct/BioGRID) [PMID 30833792]; TNFSF9 (IntAct/BioGRID) [PMID 28514442, 33961781]; TNIK (IntAct/BioGRID) [PMID 17043677, 31413325]; TNS3 (HPRD) [PMID 15174051]; TOLLIP (BioGRID) [PMID 33545068]; TOR1A (IntAct/BioGRID) [PMID 28514442, 33961781]; TP53 (BIND) [PMID 14623878, 15607964, 15674334]; TREH (HPRD) [PMID 15174051]; TREM2 (BioGRID) [PMID 27477018]; TRIM67 (BioGRID) [PMID 36215168]; TSC22D4 (IntAct/BioGRID) [PMID 21988832]; TTR (BioGRID/HPRD) [PMID 15174051, 19664600].
CLU interacts with TUBB6 (BioGRID) [PMID 22863883]; TUBGCP5 (IntAct/BioGRID) [PMID 26496610]; TUFM (BioGRID) [PMID 22863883]; TWIST1 (IntAct) [PMID 19534813]; TXNDC11 (IntAct/BioGRID) [PMID 28514442, 33961781]; TXNDC2 (HPRD) [PMID 15174051]; TYRO3 (IntAct/BioGRID) [PMID 35384245]; UBC (BioGRID) [PMID 20068069]; UBE3A (BioGRID) [PMID 29511261]; ULK1 (BioGRID) [PMID 33160989]; VARS1 (IntAct) [PMID 31413325]; VEGFA (BioGRID) [PMID 26716898]; VHL (BioGRID) [PMID 22532874]; VIRMA (BioGRID) [PMID 29507755]; VLDLR (HPRD) [PMID 12824284]; VPS9D1 (IntAct) [PMID 31413325]; XPO1 (BioGRID) [PMID 21953454]; XRCC5 (BIND) [PMID 15910003]; XRCC6 (BIND/BioGRID/HPRD) [PMID 10219089, 12551933, 19118032, 19177010, 21042904]; ZBTB17 (BIND) [PMID 15856024]; ZBTB33 (HPRD) [PMID 15174051]; ZNF236 (BIND) [PMID 15897878]; ZNF24 (IntAct) [PMID 20195357]; ZNF451 (BioGRID) [PMID 33961781]; ZNF514 (IntAct) [PMID 31413325].
CLU interacts with ZNF592 (IntAct) [PMID 31413325]; ZNG1C (IntAct/BioGRID) [PMID 28514442, 33961781]; ZRANB1 (BioGRID) [PMID 35944360]; ZWINT (BioGRID) [PMID 17974975].